Organism: Mus musculus
Source: Gene Ontology annotations
Aspect: molecular function
Evidence codes: IEA electronic annotation; ISO sequence orthology

Genes annotated directly (2):
- Hsp90ab1 (heat shock protein 90 alpha (cytosolic), class B member 1): enables, ISO
- Hsp90aa1 (heat shock protein 90, alpha (cytosolic), class A member 1): enables, ISO; IEA

GO term: CTP binding
Binding to CTP, cytidine 5'-triphosphate.
Identifier: GO:0002135
Parent terms: is a pyrimidine ribonucleotide binding; is a anion binding
